Organism: Homo sapiens
Source: miEAA, NPInter mature

microRNAs (83):
hsa-miR-185-3p, hsa-miR-380-3p, hsa-miR-150-3p, hsa-miR-142-3p, hsa-miR-561-3p, hsa-miR-650, hsa-miR-372-3p, hsa-miR-101-3p, hsa-miR-20b-3p, hsa-miR-520c-3p, hsa-miR-193b-3p, hsa-miR-302d-3p, hsa-miR-877-3p, hsa-miR-548a-3p, hsa-miR-628-3p, hsa-miR-29a-3p, hsa-miR-520d-3p, hsa-miR-2054, hsa-miR-409-3p, hsa-miR-568, hsa-miR-520f-3p, hsa-miR-3170, hsa-miR-520a-3p, hsa-miR-455-3p, hsa-miR-495-3p,
hsa-miR-296-3p, hsa-miR-548t-5p, hsa-miR-548g-3p, hsa-miR-194-5p, hsa-miR-942-5p, hsa-miR-4307, hsa-miR-374a-3p, hsa-miR-4305, hsa-miR-642a-5p, hsa-miR-513a-3p, hsa-miR-511-5p, hsa-miR-369-3p, hsa-miR-216a-3p, hsa-miR-2115-3p, hsa-miR-103b, hsa-miR-29b-2-5p, hsa-miR-3145-3p, hsa-miR-615-3p, hsa-miR-507, hsa-miR-3130-3p, hsa-miR-138-2-3p, hsa-miR-520b-3p, hsa-miR-373-3p, hsa-miR-4328, hsa-miR-144-3p,
hsa-miR-376a-3p, hsa-miR-548n, hsa-miR-376b-3p, hsa-miR-598-3p, hsa-miR-302b-3p, hsa-miR-1250-5p, hsa-miR-590-3p, hsa-miR-410-3p, hsa-miR-1914-3p, hsa-miR-520e-3p, hsa-miR-3151-5p, hsa-miR-762, hsa-miR-27b-3p, hsa-miR-302a-3p, hsa-miR-205-3p, hsa-miR-2276-3p, hsa-miR-3065-3p, hsa-miR-519c-3p, hsa-miR-548f-3p, hsa-miR-3681-3p, hsa-miR-548e-3p, hsa-miR-33a-3p, hsa-miR-302c-3p, hsa-miR-27a-3p, hsa-miR-29c-3p,
hsa-miR-582-3p, hsa-miR-767-3p, hsa-miR-128-3p, hsa-miR-335-3p, hsa-miR-384, hsa-miR-374b-3p, hsa-miR-637, hsa-miR-544a

microRNA set: TNRC18
